Organism: Homo sapiens
Source: miEAA, GO Annotations indirect mature

microRNAs (115):
hsa-miR-6852-3p, hsa-miR-6845-3p, hsa-miR-6875-3p, hsa-miR-183-5p, hsa-miR-22-3p, hsa-miR-199b-5p, hsa-miR-4659b-3p, hsa-miR-3163, hsa-miR-1185-5p, hsa-miR-4659a-3p, hsa-miR-193a-5p, hsa-miR-4287, hsa-miR-1253, hsa-miR-3124-3p, hsa-miR-19b-3p, hsa-let-7c-5p, hsa-miR-4319, hsa-miR-3679-5p, hsa-miR-1260a, hsa-miR-1184, hsa-miR-1228-3p, hsa-miR-188-3p, hsa-miR-3909, hsa-miR-3667-3p, hsa-let-7a-5p,
hsa-miR-4768-5p, hsa-miR-3605-5p, hsa-miR-6749-3p, hsa-miR-760, hsa-miR-5581-3p, hsa-miR-301b-3p, hsa-miR-3975, hsa-miR-10b-5p, hsa-miR-504-5p, hsa-miR-6884-5p, hsa-miR-6499-3p, hsa-miR-3162-3p, hsa-miR-4295, hsa-miR-6765-5p, hsa-miR-4768-3p, hsa-let-7b-5p, hsa-miR-3666, hsa-miR-5690, hsa-miR-19a-3p, hsa-miR-6809-3p, hsa-miR-548ai, hsa-miR-1304-5p, hsa-miR-10a-5p, hsa-miR-1260b, hsa-miR-485-5p,
hsa-miR-625-3p, hsa-miR-4685-3p, hsa-miR-615-3p, hsa-miR-1266-3p, hsa-miR-103a-2-5p, hsa-miR-5088-3p, hsa-miR-2110, hsa-miR-652-3p, hsa-miR-4271, hsa-miR-107, hsa-miR-4695-5p, hsa-miR-6817-3p, hsa-miR-136-5p, hsa-miR-301a-3p, hsa-miR-3671, hsa-miR-2467-5p, hsa-miR-4469, hsa-miR-199a-5p, hsa-miR-7113-3p, hsa-miR-138-1-3p, hsa-miR-125b-5p, hsa-miR-4725-3p, hsa-miR-607, hsa-miR-6888-5p, hsa-miR-6770-5p,
hsa-miR-646, hsa-miR-6891-5p, hsa-miR-7110-3p, hsa-miR-7706, hsa-miR-152-3p, hsa-miR-103a-3p, hsa-miR-130a-3p, hsa-miR-5009-3p, hsa-miR-6868-3p, hsa-miR-6872-3p, hsa-miR-1237-3p, hsa-miR-1205, hsa-miR-3158-5p, hsa-miR-4799-5p, hsa-miR-1825, hsa-miR-125a-5p, hsa-miR-1248, hsa-miR-518e-3p, hsa-miR-1-3p, hsa-miR-4662a-5p, hsa-miR-337-3p, hsa-miR-6867-3p, hsa-miR-3173-3p, hsa-miR-580-3p, hsa-miR-148b-3p,
hsa-miR-570-5p, hsa-miR-148a-3p, hsa-miR-6780b-5p, hsa-miR-130b-3p, hsa-miR-4762-5p, hsa-miR-6833-3p, hsa-miR-454-3p, hsa-miR-1183, hsa-miR-216b-5p, hsa-miR-6734-3p, hsa-miR-548ag, hsa-miR-6873-3p, hsa-miR-3188, hsa-miR-186-5p, hsa-miR-548ba

microRNA set: regulation of chromosome separation (GO:1905818)
